abnormal placenta hemotrichorial membrane morphology
Mus musculus, Mouse Genome Informatics, Mammalian Phenotype annotations of single-gene genotypes

any structural anomaly of the three trophoblast cell layers found in rodent placentas between fetal blood vessels and maternal blood sinuses

Identifier: MP:0012126
Synonyms: abnormal placenta haemotrichorial barrier; abnormal placenta haemotrichorial layer; abnormal placenta haemotrichorial membrane morphology; abnormal placenta hemotrichorial barrier; abnormal placenta hemotrichorial layer
Parent terms: is a abnormal placenta morphology
Child terms with annotated genes: absent placenta hemotrichorial membrane (1)

Genes whose perturbation gives this phenotype (1):
- Pparg (peroxisome proliferator activated receptor gamma): Pparg<tm1Rev>/Pparg<tm1Rev> PMID:10549290

Further genes annotated to more specific terms (1):
- Slc8a1 (solute carrier family 8 (sodium/calcium exchanger), member 1)
